Embryonic stem cell, Periodontal ligament
Homo sapiens, CellMarker 2.0

Cell Ontology: CL:0002322
Papers: [Isolation, cultivation and characterisation of stem cells in human periodontal ligament]. Fogorvosi szemle 2008 (PMID 19055131)
Tissue: Periodontal ligament
Condition: normal

Marker genes (1):
- KIT (KIT proto-oncogene, receptor tyrosine kinase): experiment (PMID 19055131)
